choroid disease
Drosophila melanogaster, Alliance of Genome Resources disease annotations

An uveal disease that is located in the choroid.

Identifier: DOID:1417
Synonyms: choroidal disease; choroid diseases
Parent terms: is a uveal disease
Child terms with annotated genes: autosomal dominant vitreoretinochoroidopathy (3); gyrate atrophy (1); Microcephaly and Chorioretinopathy (3); choroidal sclerosis (1); Choroideremia (1)
Evidence codes: IEA electronic annotation

Associated genes (26):
- CG43366 (uncharacterized protein): implicated via orthology, IEA based on SERPINF1 (Hsa)
- ci (cubitus interruptus): marker via orthology, IEA based on Gli1 (Rno)
- Delta (delta): marker via orthology, IEA based on Dll4 (Rno)
- HtrA2 (HTRA2-related serine protease): implicated via orthology, IEA based on HTRA1 (Hsa)
- if (inflated): implicated via orthology, IEA based on Itgav (Rno)
- nec (necrotic): marker via orthology, IEA based on Serpinf1 (Rno)
- ptc (patched): marker via orthology, IEA based on Ptch1 (Rno)
- Pvr (PDGF- and VEGF-receptor related): implicated via orthology, IEA based on FLT1 (Hsa), Flt1 (Rno), KDR (Hsa), Kdr (Rno)
- sima (similar): marker via orthology, IEA based on Hif1a (Rno)
- smo (smoothened): implicated via orthology, IEA based on Smo (Rno)
- Spn27A (Serpin 27A): marker via orthology, IEA based on Serpinf1 (Rno)
- Spn28B (Serpin 28B): marker via orthology, IEA based on Serpinf1 (Rno)
- Spn28Da (Serpin 28Da): marker via orthology, IEA based on Serpinf1 (Rno)
- Spn28Dc (Serpin 28Dc): implicated via orthology, IEA based on SERPINE1 (Hsa), Serpine1 (Rno)
- Spn28F (Serpin 28F): marker via orthology, IEA based on Serpinf1 (Rno)
- Spn31A (Serpin 31A): marker via orthology, IEA based on Serpinf1 (Rno)
- Spn38F (Serpin 38F): marker via orthology, IEA based on Serpinf1 (Rno)
- Spn42Dc (Serpin 42Dc): marker via orthology, IEA based on Serpinf1 (Rno)
- Spn42Dd (Serpin 42Dd): marker via orthology, IEA based on Serpinf1 (Rno)
- Spn43Aa (Serpin 43Aa): marker via orthology, IEA based on Serpinf1 (Rno)
- Spn47C (Serpin 47C): marker via orthology, IEA based on Serpinf1 (Rno)
- Spn53F (Serpin 53F): marker via orthology, IEA based on Serpinf1 (Rno)
- Spn55B (Serpin 55B): marker via orthology, IEA based on Serpinf1 (Rno)
- Spn85F (Serpin 85F): implicated via orthology, IEA based on SERPINF1 (Hsa)
- Spn88Ea (Serpin 88Ea): marker via orthology, IEA based on Serpinf1 (Rno)
- Spn88Eb (Serpin 88Eb): marker via orthology, IEA based on Serpinf1 (Rno)

Further genes annotated to more specific terms (9):
Best1 Best2 Best3 CG34357 Grip163 Grip75 Oat Rep SAK
